# HCC1599 BREAST

Organism: Homo sapiens
Source: Enrichr library Cancer Cell Line Encyclopedia
Set type: genes highly expressed in a cancer cell line relative to other lines
Resource: https://portals.broadinstitute.org/ccle/home

Genes (192):
ABCA4, ACTR6, ADAM28, AFDN, AGT, AKT2, ALKAL2, ANKRD27, ARHGAP28, ARL9, ART3, ATL2, ATP13A4, ATP13A5, ATP6V1B1, AZGP1, BARX1, BARX2, BMP6, BOC, BSPRY, C19orf47, C5orf46, CA8, CALCB,
CALML5, CCL28, CCNE1, CCSER2, CD207, CEBPG, CEP89, CHODL, CLDN8, CLEC4F, CNGA1, COMMD2, COX5B, CSRNP2, CT83, CYP26B1, DCLK2, DDX59, DHDH, DPH7, DSC1, DSG3, EFNA3, EN1, ENTREP1,
EXD3, FIGLA, FLJ21369, FMO2, FZD8, GABRP, GARNL3, GAS1, GASK1A, GK5, GLYATL2, GPATCH1, GPR75, GRHL3, GUCY1A1, HAPLN3, HEY2, HORMAD1, HOTAIR, HOXC11, HRCT1, IFT172, INSC, KCNQ4, KIT,
KRT16, KRT23, KRT5, KRT75, L3MBTL4, LCT, LIN9, LINC00597, LOC100133039, LOC100288413, LOC100505774, LOC100505912, LOC100506070, LOC100506421, LOC100506795, LOC100506834, LOC100506930, LOC100507332, LOC100507486, LOC100507580, LOC338651, LOC400680, LOC440028, LOC440981, LOC728537,
LRP3, LSM14A, MAPKAPK2, MARCO, MESP1, MIR3682, MMP7, MTBP, MTFR1, MYRFL, NECTIN4, NOTCH1, NOXA1, NPR3, NRARP, OBP2A, OBP2B, OPN1SW, OPRK1, PDCD5, PDZD2, PEG3, PEX13, PGBD5, PI15,
PLSCR2, PPP1R1A, PPP4R3B, PROKR2, PSMC4, PSME4, PTH2R, RASD2, RASL11B, REC114, RGMA, RGR, RHOV, RPA4, RPRML, SASS6, SBSN, SERPINA3, SIX2, SLC12A1, SLC2A11, SLC30A8, SLC34A2, SLC35D4, SPPL3,
STRN, SURF2, SUSD6, SYT15, TAFA4, TAS2R5, TBX19, TFCP2L1, TINCR, TLR1, TLR6, TMEM63A, TMPRSS13, TRPC3, TRPS1, TTYH1, URI1, VAX2, VTCN1, VXN, WIF1, WNK2, XK, ZBTB41, ZIM2,
ZNF146, ZNF354A, ZNF469, ZNF507, ZNF527, ZNF529, ZNF560, ZNF565, ZNF566, ZNF571, ZNF677, ZNF750, ZNF780A, ZNF780B, ZNF829, ZNF879, ZRANB1
